increased KLRG1-positive CD4-positive, CD25-positive, alpha-beta regulatory T cell number
Mus musculus (genes given as human orthologs), Harmonizome dataset IMPC Knockout Mouse Phenotypes

increase in the number of KLRG1+ CD4+, CD25+, alpha-beta regulatory T cell number positive for KLRG1, a marker associated with activation (Medical Subject Headings)

Set type: phenotype
Association: gene-phenotype associations from phenotyping studies of knockout mice
Measurement: association by various assays depending on phenotype

Genes (7):
- DPH6 (diphthamine biosynthesis 6)
- MYDGF (myeloid derived growth factor)
- SIK3 (SIK family kinase 3)
- COG6 (component of oligomeric golgi complex 6)
- BACH2 (BACH transcriptional regulator 2)
- ARHGEF1 (Rho guanine nucleotide exchange factor 1)
- ARPC1B (actin related protein 2/3 complex subunit 1B)
